Organism: Homo sapiens
Source: miEAA, GO Annotations indirect mature

microRNAs (204):
hsa-miR-4499, hsa-miR-138-1-3p, hsa-miR-548aw, hsa-miR-3679-3p, hsa-miR-526b-3p, hsa-miR-138-5p, hsa-miR-548az-5p, hsa-miR-183-5p, hsa-miR-5094, hsa-miR-153-5p, hsa-miR-933, hsa-miR-590-5p, hsa-miR-888-5p, hsa-miR-92a-3p, hsa-miR-4464, hsa-miR-574-3p, hsa-miR-4662a-5p, hsa-miR-137-3p, hsa-miR-144-3p, hsa-miR-6731-3p, hsa-miR-548x-5p, hsa-miR-576-3p, hsa-miR-5089-3p, hsa-miR-589-3p, hsa-miR-125b-5p,
hsa-miR-155-5p, hsa-miR-378c, hsa-miR-301a-3p, hsa-miR-371b-5p, hsa-miR-548t-5p, hsa-miR-449a, hsa-miR-4470, hsa-miR-146a-5p, hsa-miR-548f-5p, hsa-miR-616-3p, hsa-miR-375-3p, hsa-miR-34c-5p, hsa-miR-302a-5p, hsa-miR-22-3p, hsa-miR-1468-3p, hsa-miR-433-3p, hsa-miR-631, hsa-miR-4668-5p, hsa-miR-130b-3p, hsa-miR-548c-3p, hsa-miR-19a-3p, hsa-miR-3074-3p, hsa-miR-452-5p, hsa-miR-199a-5p, hsa-miR-6755-5p,
hsa-miR-3529-3p, hsa-miR-106b-5p, hsa-miR-195-5p, hsa-miR-6826-3p, hsa-miR-154-5p, hsa-miR-29b-3p, hsa-miR-5692a, hsa-miR-17-5p, hsa-miR-323a-3p, hsa-miR-200a-3p, hsa-miR-200c-5p, hsa-miR-449b-5p, hsa-miR-26a-5p, hsa-miR-34b-5p, hsa-miR-4418, hsa-miR-616-5p, hsa-miR-378e, hsa-miR-494-3p, hsa-miR-329-5p, hsa-miR-6072, hsa-miR-454-3p, hsa-miR-16-5p, hsa-miR-143-3p, hsa-miR-107, hsa-miR-18a-5p,
hsa-miR-204-5p, hsa-miR-338-3p, hsa-miR-1322, hsa-miR-491-5p, hsa-miR-6815-3p, hsa-miR-2682-5p, hsa-miR-130a-3p, hsa-miR-378a-3p, hsa-miR-34a-5p, hsa-miR-378f, hsa-let-7b-5p, hsa-miR-145-3p, hsa-miR-205-5p, hsa-miR-378h, hsa-miR-3662, hsa-miR-31-5p, hsa-miR-8058, hsa-miR-519d-3p, hsa-miR-27b-3p, hsa-miR-186-5p, hsa-miR-125a-5p, hsa-miR-551b-5p, hsa-miR-33a-5p, hsa-miR-182-5p, hsa-miR-4799-5p,
hsa-miR-625-3p, hsa-miR-20a-5p, hsa-miR-5701, hsa-miR-378d, hsa-miR-548ah-5p, hsa-miR-142-5p, hsa-miR-15a-5p, hsa-miR-509-3-5p, hsa-miR-148a-3p, hsa-miR-18a-3p, hsa-miR-27a-3p, hsa-miR-4487, hsa-miR-106a-3p, hsa-miR-8055, hsa-miR-574-5p, hsa-miR-4748, hsa-miR-141-3p, hsa-miR-20b-5p, hsa-miR-378i, hsa-miR-224-5p, hsa-miR-217-5p, hsa-miR-619-3p, hsa-miR-519c-3p, hsa-miR-34a-3p, hsa-miR-6893-5p,
hsa-miR-429, hsa-miR-6715b-3p, hsa-miR-145-5p, hsa-miR-199b-5p, hsa-miR-4463, hsa-miR-106b-3p, hsa-miR-5582-3p, hsa-miR-4295, hsa-miR-3121-3p, hsa-miR-18b-5p, hsa-miR-422a, hsa-miR-19b-3p, hsa-miR-193a-3p, hsa-miR-5009-5p, hsa-miR-151a-3p, hsa-miR-519b-3p, hsa-miR-497-5p, hsa-miR-4735-3p, hsa-miR-6808-5p, hsa-miR-21-5p, hsa-miR-6807-3p, hsa-miR-23a-5p, hsa-miR-708-5p, hsa-miR-497-3p, hsa-miR-548au-3p,
hsa-miR-558, hsa-miR-6832-3p, hsa-miR-373-5p, hsa-miR-4282, hsa-miR-3160-3p, hsa-miR-935, hsa-miR-5681b, hsa-miR-203a-3p, hsa-miR-1260b, hsa-miR-378b, hsa-miR-210-3p, hsa-miR-548aj-5p, hsa-miR-670-3p, hsa-miR-6867-5p, hsa-miR-23a-3p, hsa-miR-889-3p, hsa-miR-6891-3p, hsa-miR-510-3p, hsa-miR-144-5p, hsa-miR-6715a-3p, hsa-miR-513a-5p, hsa-miR-940, hsa-miR-4446-5p, hsa-miR-3661, hsa-miR-335-5p,
hsa-miR-509-5p, hsa-miR-3609, hsa-miR-4290, hsa-miR-421, hsa-miR-483-3p, hsa-miR-548g-5p, hsa-miR-92b-3p, hsa-miR-29b-1-5p, hsa-miR-3668, hsa-miR-93-5p, hsa-miR-301b-3p, hsa-miR-23b-5p, hsa-miR-15b-5p, hsa-miR-3128, hsa-miR-1910-3p, hsa-miR-4528, hsa-miR-449c-5p, hsa-miR-424-5p, hsa-miR-3690, hsa-miR-8062, hsa-miR-299-5p, hsa-miR-4783-5p, hsa-miR-3666, hsa-miR-8076, hsa-miR-6806-5p,
hsa-miR-6511a-5p, hsa-miR-519a-3p, hsa-miR-106a-5p, hsa-miR-193b-3p

microRNA set: regulation of transforming growth factor beta2 production (GO:0032909)
